Organism: Homo sapiens
Source: ChEA3 tissue library, lymphatic
Content: genes co-expressed with the factor in samples of this tissue

Co-expressed genes (300):
PDZRN3, AOC3, FHL1, SORBS1, CYBRD1, CHRDL1, ABCA8, CPXM2, IRAG1, PDE5A, BOC, DTNA, ADAM33, SPARCL1, CAP2, ITGA7, HSPB7, THBS4, ECM2, ITIH5, SYNPO2, VIT, ATP1A2, MYLK, NTRK3,
FAM13C, CRYAB, EDIL3, PDE1A, FBLN1, ID4, PDZRN4, NEXN, GASK1A, FGF7, LGI4, ADCY5, ANO1, MYOCD, CCDC3, DPYSL3, C1QTNF1, SPEG, SFRP1, AQP1, RCAN2, ABCA9, LDB3, HEPH, MAOB,
DDR2, TMEM47, SMOC2, IGFBP5, FAM149A, TMEM132C, ANGPTL1, MFAP5, CXCL14, GSTM5, CASQ2, MITF, FILIP1L, CCDC80, CFD, SLIT3, SELP, PCOLCE2, PDLIM3, KLF4, MGP, TBX15, KCNS2, MYH11, PRELP,
DNAJB5, PPP1R12B, PI15, PLN, ABCA10, PTGIS, TPPP3, LHFPL6, TGFB3, CILP, SBSPON, EGR1, CPE, MFAP4, SCARA5, PLPP3, FILIP1, RAB23, PRRX1, PODN, GLT8D2, LUM, AC092718.1, GARNL3, COX7A1,
COL6A2, TNXB, SLMAP, CSDC2, APOLD1, ADAMTS1, SCN4B, LPL, DPT, ROBO3, PI16, RIPPLY2, ACACB, FHL5, OGN, HSPB8, DBNDD2, CIDEA, PLCXD3, ADGRL3, AVPR1A, FMOD, COL16A1, ELN, RADIL,
SOD3, TNMD, DBX2, GDF10, ANKRD29, TRDN, CXCL2, SGCD, EDNRA, ATF3, TUBAL3, AC013461.1, SNCG, MEDAG, DES, GEM, PLIN1, OMD, RASL12, THBD, JPH2, HTR2A, HMGCLL1, FSTL1, BICC1,
RCAN1, RNF180, HSPB3, LMOD1, SOCS3, TRIB1, MSRB3, GNAL, NR4A1, C11orf96, RXRG, EMP1, PLAC9, OSR2, CNN1, PALM, COL6A1, TIMP4, PALLD, PARM1, RP11-481H12.1, RBM24, CPQ, THRSP, MXRA8,
PRKAA2, XG, ACKR3, MYOC, ITGA8, PLPPR4, DAB1, FBLN2, OSBPL1A, PWWP3B, DOK5, ALKAL2, RNF122, PLEKHH2, GPC3, FZD7, APCDD1, ACTG2, PHLDB2, DCAF12L2, OLFML3, TNNT3, CPED1, DCN, NPAS4,
C1orf54, MT1M, TENT5B, COL14A1, CTSF, TPM2, TPM1, PLCB4, TRIP10, RAB9B, ACTA2, CCN3, PDGFC, BCL2L2, PMP22, PHYHIP, DSTN, IL33, NCS1, LMX1A, TMOD1, HRCT1, CTSK, PPP1R1A, RERG,
MYLKP1, BAG2, JAM2, NR4A3, ZNF423, KLF9, PNCK, ZNF385D, RP11-145O15.2, RPE65, NTN1, PALMD, CHSY1, CCN5, CSRP1, RND3, SLC19A2, MCF2L, NFIL3, MT1A, RNF112, AEBP1, MRAS, PLAAT5, KITLG,
ITPKC, TPSAB1, GAS1, HOXC12, RAPGEF4, ANGPTL2, FERMT2, CCL8, FKBP7, CASKIN2, CLU, OLFML1, HPSE2, TTLL7, ARHGAP20, FAM229B, ADGRA2, TMEM35A, CKMT2, C16orf89, CYP4B1, INMT, CRIP2, FOXP2, PLP1,
CALD1, PKD2, PCDHB4, ARHGEF25, KLF11, CLEC3B, PLA2G4A, HLF, ISLR, GAS6, RBPMS, CDK15, CCN1, ASPN, RP11-136C24.3, SEMA3B, HEPN1, APOD, NFIX, PPP1R14A, COPZ2, SDC2, MYC, SYNDIG1, RGS7BP

Transcription factor: EBF2 (EBF transcription factor 2)
